Disease: myoclonus, familial, 2
Species: Homo sapiens
Database: GenCC gene-disease validity submissions
Identifier: MONDO:0100092

Genes (1):
- SCN8A (sodium voltage-gated channel alpha subunit 8): limited (autosomal dominant, Ambry Genetics)
